Compounds and their targets, Probes & Drugs
Organism: Homo sapiens

PD138300: PNLIP (covalent; biochemical pActivity 4.81)
PD138297: PNLIP (covalent; biochemical pActivity 4.83)
PD138303: PNLIP (covalent; biochemical pActivity 4.83)
PD138306: PNLIP (covalent; biochemical pActivity 4.84)
PD138290: PNLIP (covalent; biochemical pActivity 4.86)
PD138307: PNLIP (covalent; biochemical pActivity 4.87)
PD138294: PNLIP (covalent; biochemical pActivity 4.88)
PD138292: PNLIP (covalent; biochemical pActivity 4.94)
PD138309: PNLIP (covalent; biochemical pActivity 4.98)
PD224428: PNLIP (covalent; biochemical pActivity 5.23)
PD224420: PNLIP (covalent; biochemical pActivity 5.35)
PD224418: PNLIP (covalent; biochemical pActivity 5.39)
PD224426: PNLIP (covalent; biochemical pActivity 5.68)
METHOXYUNDECYLPHOSPHINIC ACID: PNLIP (inhibitor)
B-nonylglucoside: PNLIP (inhibitor)
CETILISTAT: PNLIP (inhibitor; biochemical pActivity 8.23; drug target); LIPF (modulator); LIPG (modulator)
PD193364: PNLIP (inhibitor; covalent)
OSM-S-341: PNMT (biochemical pActivity 4.06)
 3-Chloroamphetamine (hydrochloride): PNMT (biochemical pActivity 4.22); SLC6A3 (biochemical pActivity 7.93); SLC6A4 (biochemical pActivity 6.92)
Cycloheptancarbaldehyde: PNMT (biochemical pActivity 5.1)
PD218635: PNMT (biochemical pActivity 5.11)
PD004244: PNMT (biochemical pActivity 5.18)
PD005507: PNMT (biochemical pActivity 6.21)
PD005023: PNMT (biochemical pActivity 7.0)
DEZAGUANINE: PNP (biochemical pActivity 4.11)
PD183255: PNP (biochemical pActivity 5.85)
PD040637: PNP (biochemical pActivity 6.07)
CI-972: PNP (biochemical pActivity 6.08)
PD183254: PNP (biochemical pActivity 6.16)
PD182647: PNP (biochemical pActivity 6.52)
PD183253: PNP (biochemical pActivity 6.7)
PD086332: PNP (biochemical pActivity 6.77); HPRT1 (biochemical pActivity 6.3)
PD057040: PNP (biochemical pActivity 6.78); LACZ (inhibitor)
PD129017: PNP (biochemical pActivity 6.89)
PD006568: PNP (biochemical pActivity 7.0)
BCX-4208: PNP (biochemical pActivity 7.22)
Galidesivir: PNP (biochemical pActivity 7.48); L (inhibitor; drug target)
PD182665: PNP (biochemical pActivity 7.51)
DADMe-ImmG: PNP (biochemical pActivity 9.05)
PD180746: PNP (cellular pActivity 4.8)
